Organism: Mus musculus
Source: Gene Ontology annotations (part 3 of 4)
Aspect: cellular component
Evidence codes: EXP inferred from experiment; HDA high-throughput direct assay; IBA biological aspect of ancestor; IC inferred by curator; IDA direct assay; IEA electronic annotation; IGI genetic interaction; IMP mutant phenotype; IPI physical interaction; ISA sequence alignment; ISM sequence model; ISO sequence orthology; ISS sequence or structural similarity; NAS non-traceable author statement; TAS traceable author statement

Genes annotated directly, continued:
- Obscn (obscurin, cytoskeletal calmodulin and titin-interacting RhoGEF): located in, IDA PMID:23392350; IEA
- Odam: is active in, IBA | located in, IDA (part of ameloblast) PMID:15234340; IEA; ISO
- Ogn: located in, HDA (produced by fibroblast of cardiac tissue) PMID:24006456
- Olfm1 (olfactomedin 1): is active in, IBA | located in, IDA PMID:22923615; IDA PMID:15927402; IEA
- Olfm2: is active in, IBA | located in, ISO; ISS; IEA
- Olfm3: is active in, IBA | located in, IDA PMID:12019210; IEA
- Olfm4: is active in, IBA | located in, IDA PMID:14962908; IEA; ISO
- Oosp1: located in, TAS PMID:11747200; IEA
- Ostn: is active in, IBA; IEA; ISO | located in, EXP PMID:14523025; IDA PMID:14523025; EXP PMID:15044443; IDA (part of gastrocnemius muscle) PMID:15044443; 3 more
- Otol1: located in, IDA PMID:20856818
- Otor: located in, IEA; ISA PMID:10998416
- Oxt: is active in, IBA | located in, IDA PMID:12907752; IEA; ISS; ISO
- Pank4: is active in, ISO (part of epithelial cell; part of intestine) PMID:6619987
- Pappa: is active in, IBA | located in, HDA (produced by fibroblast of cardiac tissue) PMID:24006456; IEA; ISO
- Pate14: located in, EXP PMID:16940290; IDA (part of seminal vesicle) PMID:16940290; IDA (part of epithelium of seminal vesicle) PMID:16940290; IEA
- Pate2: is active in, IBA | located in, IEA; ISO PMID:18387948
- Pate4: located in, IEA; ISO PMID:18387948
- Pate6: located in, IDA PMID:18387948
- Pbsn: is active in, IBA | located in, IDA (part of prostate gland secretion) PMID:10861744; IEA
- Pcolce: located in, HDA (produced by fibroblast of cardiac tissue) PMID:24006456; IEA
- Pcsk1: is active in, IBA | located in, IDA PMID:8397508; ISO; IEA
- Pcsk1n: is active in, IBA | located in, EXP PMID:10632593; IDA PMID:10632593; EXP PMID:11742530; IEA; 1 more
- Pcsk2: is active in, IBA | located in, IDA PMID:8397508; ISS; IEA; ISO
- Pcsk5: located in, HDA (produced by fibroblast of cardiac tissue) PMID:24006456; IDA PMID:8940009; IEA
- Pcsk9: is active in, IBA | located in, IDA PMID:12552133; IDA PMID:17080197; HDA (produced by fibroblast of cardiac tissue) PMID:24006456; IEA; 1 more
- Pdgfa: is active in, IBA | located in, IDA PMID:19734317; IEA; ISO
- Pdgfc: is active in, IBA | located in, IDA PMID:10806482; EXP PMID:15372073; IEA; ISO
- Pdgfd (platelet-derived growth factor, D polypeptide): is active in, IBA | located in, HDA (produced by fibroblast of cardiac tissue) PMID:24006456; IEA; ISO; ISO PMID:11331882
- Pgf: is active in, IBA | located in, IDA PMID:25184477; IEA; ISO; ISO PMID:10575000
- Pglyrp1: is active in, IBA; IEA; ISO | located in, EXP PMID:14585845; EXP PMID:9660837; IEA; ISO
- Pi16: is active in, IBA | located in, EXP PMID:17909105; IDA PMID:17909105; IEA; ISO
- Pip (prolactin induced protein): is active in, IBA | located in, IDA (part of saliva) PMID:20052012; IDA (part of tear) PMID:20052012; IEA; ISO
- Pkdcc: is active in, IBA | located in, IDA PMID:25171405; IEA; ISO
- Pkhd1 (polycystic kidney and hepatic disease 1): located in, EXP PMID:22021705; EXP PMID:28729032; IEA
- Pla1a (phospholipase A1 member A): is active in, IBA | located in, HDA (produced by fibroblast of cardiac tissue) PMID:24006456; ISS; IEA; ISO
- Pla2g10: located in, EXP PMID:10531313; EXP PMID:11741598; EXP PMID:20424324; IEA; 1 more
- Pla2g15: is active in, IBA | located in, IDA PMID:20410020; HDA (produced by fibroblast of cardiac tissue) PMID:24006456; IEA; ISO
- Pla2g1b: located in, IDA PMID:10531313; TAS PMID:11266383; ISS; IEA; 1 more
- Pla2g2d: located in, EXP PMID:10455175; IDA PMID:10531313; IEA
- Pla2g2e: located in, IDA PMID:10531313; EXP PMID:11922621; IEA; ISO
- Pla2g2f: located in, EXP PMID:11877435; IEA
- Plac1: located in, TAS PMID:11747200; IEA
- Plat: is active in, IBA | located in, IDA PMID:15372073; IEA; ISO
- Plg: is active in, IBA; ISO | located in, TAS; ISS; IEA; ISO
- Plod3: located in, IDA PMID:16447251; EXP PMID:21465473; IEA; ISO
- Pltp: is active in, IBA | located in, HDA (produced by fibroblast of cardiac tissue) PMID:24006456; IEA; ISS; ISO
- Pm20d1: located in, IDA PMID:27374330; IEA
- Pomc: is active in, IBA | located in, IDA PMID:16219686; EXP PMID:25707796; TAS; IEA; 2 more
- Postn: located in, EXP PMID:10404027; EXP PMID:18450759; HDA (produced by fibroblast of cardiac tissue) PMID:24006456; IEA; 1 more
- Ppia: located in, HDA (produced by fibroblast of cardiac tissue) PMID:24006456; IDA PMID:29921611; ISS; IEA; 1 more
- Ppt1: is active in, IBA | located in, EXP PMID:9685319; IDA PMID:9685319; ISS; IEA; 1 more
- Ppy: is active in, IBA | located in, IDA PMID:17928203; IEA; ISS; ISO
- Prap1: located in, IDA PMID:33168624; IEA; ISO
- Prcp: is active in, IDA (part of metanephros) PMID:27649628
- Prep (prolyl endopeptidase): is active in, IDA PMID:27649628
- Prf1: located in, EXP PMID:2040805; EXP PMID:3261391; IEA; ISO
- Prg4: located in, IDA PMID:15719068; HDA (produced by fibroblast of cardiac tissue) PMID:24006456; ISS; IEA; 1 more
- Prl2c2: is active in, IBA | located in, IDA PMID:10803597; IDA PMID:2963825; IDA PMID:3780559; IDA PMID:7527157; 1 more
- Prl2c3: is active in, IBA | located in, IDA PMID:12935903; IEA
- Prl2c5: is active in, IBA | located in, IDA PMID:10803597; IEA
- Prl3b1 (prolactin family 3, subfamily b, member 1): is active in, IBA | located in, IDA (part of placenta) PMID:7720652; IEA; ISO
- Prl3d1: is active in, IBA | located in, IDA (part of placenta) PMID:7720652; IEA
- Prl7d1: is active in, IBA | located in, IDA (part of plasma) PMID:3047555; IDA PMID:7527157; IDA (part of placenta) PMID:7720652; IEA
- Prok1: located in, IDA PMID:12746324; ISS; IEA
- Prom1: located in, IDA (part of lateral ventricle) PMID:15976444
- Pros1 (protein S (alpha)): is active in, IBA | located in, HDA (produced by fibroblast of cardiac tissue) PMID:24006456; IEA; ISO
- Proz: is active in, IBA | located in, IDA PMID:10829076; IEA
- Prss23 (serine protease 23): located in, HDA (produced by fibroblast of cardiac tissue) PMID:24006456; IEA
- Prss28: is active in, IBA | located in, IDA PMID:11425330; IDA PMID:17156484; IEA
- Prss29: is active in, IBA | located in, IDA PMID:17156484; IEA
- Prss33: is active in, IBA | located in, IDA PMID:14583634; IEA
- Prss34: located in, IDA PMID:14583634
- Psap: is active in, IBA | located in, IDA PMID:19732768; EXP PMID:23690594; HDA (produced by fibroblast of cardiac tissue) PMID:24006456; IDA PMID:28541286; 2 more
- Pspn: is active in, IBA; ISO | located in, IDA PMID:9491986; ISS; IEA
- Ptch1: located in, TAS PMID:10500113
- Ptgds: is active in, IBA | located in, IDA PMID:8922532; ISS; IEA; ISO
- Pth: is active in, IBA; IEA; ISO | located in, EXP PMID:11606467; IDA PMID:11606467; IDA PMID:24259513; IEA; 1 more
- Pthlh: is active in, IBA | located in, TAS PMID:11606467; IEA; ISS; ISO
- Ptn: is active in, IBA | located in, IDA PMID:19442624; ISS; IEA; ISO
- Ptprz1: located in, EXP PMID:21969550; IEA; ISO
- Ptx3: is active in, IBA | located in, HDA (produced by fibroblast of cardiac tissue) PMID:24006456; IEA; ISO
- Pxdn: is active in, IBA | located in, HDA (produced by fibroblast of cardiac tissue) PMID:24006456; ISS; IEA; ISO
- Pycard: located in, IDA PMID:15190255; IEA
- Pyy: is active in, IBA; ISO | located in, IDA PMID:17693256; IEA; ISO
- Pzp2: located in, TAS PMID:5559967; IEA; ISO
- Qsox1: is active in, IBA | located in, EXP PMID:12354420; HDA (produced by fibroblast of cardiac tissue) PMID:24006456; EXP PMID:26819240; ISS; 2 more
- Rap1gds1: located in, IDA PMID:26975711
- Rarres2: located in, IDA PMID:17635925; IDA PMID:18242188; HDA (produced by fibroblast of cardiac tissue) PMID:24006456; IEA; 1 more
- Rbp4: is active in, IDA PMID:25732851; IBA | located in, IDA PMID:16034410; ISS; IEA; ISO
- Reg3a: is active in, IBA; ISO | located in, ISS; IEA; ISO
- Reg3g: colocalizes with, IDA PMID:16931762 | is active in, IDA (part of keratinocyte) PMID:22727489; IDA (part of keratinocyte) PMID:27830702; IDA (part of pain receptor cell) PMID:35263589; IBA | located in, EXP PMID:28811323; EXP PMID:36240758; IEA
- Reg4: is active in, IBA | located in, IEA; ISO PMID:12819006
- Reln: is active in, IDA PMID:11689558; IDA PMID:8987733 | located in, IDA PMID:12526740; IDA PMID:12724835; ISO; IEA
- Ren1: is active in, IDA PMID:10318840; IDA PMID:27649628; IBA; ISO | located in, IDA (part of kidney granular cell; part of juxtaglomerular complex) PMID:10318840; IDA (part of kidney granular cell; part of plasma) PMID:10318840; IDA (part of adipocyte) PMID:19293336; EXP PMID:9030738; 3 more
- Ren2: is active in, IBA; ISO | located in, IDA PMID:19307186; ISS; IEA; ISO
- Retn: is active in, IBA | located in, EXP PMID:11201732; IDA PMID:11209052; IDA PMID:17693256; TAS; 2 more
- Retnla: is active in, IBA | located in, IDA PMID:11209052; IEA
- Retnlb: is active in, IBA | located in, IDA PMID:11209052; IEA
- Retnlg: is active in, IBA | located in, EXP PMID:14733912; EXP PMID:15064728; IDA PMID:15064728; EXP PMID:15834545; 1 more
- Rln3: located in, TAS PMID:11689565; IEA
- Rnase4: is active in, IBA | located in, HDA (produced by fibroblast of cardiac tissue) PMID:24006456; ISS; IEA; ISO
- Rnase6: is active in, IBA | located in, IDA (produced by bone marrow macrophage) PMID:25075772; IEA; ISO
- Rs1: is active in, IBA | located in, IDA (part of retina layer) PMID:12853421; ISS; IEA; ISO
- Rspo1: is active in, IBA | located in, IDA PMID:14732490; EXP PMID:16543246; IDA PMID:16543246; IEA; 1 more
- Rspo2 (R-spondin 2): is active in, IBA | located in, IDA PMID:16543246; IDA PMID:18256198; IEA
- Rspo3 (R-spondin 3): is active in, IBA | located in, IDA PMID:16543246; IEA
- S100a13: is active in, IBA | located in, IDA PMID:19233122; ISS; IEA; ISO
- S100a7a: located in, IDA (part of keratinocyte) PMID:21148126; ISO
- S100b: is active in, IDA PMID:31043739; IBA | located in, NAS PMID:11891290; IEA; ISO
- Saa1: located in, IDA PMID:9300780; IEA
- Saa3: located in, IDA PMID:18820689; IEA; ISS
- Samd1: is active in, IDA PMID:34006929 | located in, IEA; ISO
- Sbp: is active in, IBA | located in, ISO; ISO PMID:3502715
- Scg3: located in, EXP PMID:12388744; IEA; ISO
- Scgb1b27 (secretoglobin, family 1B, member 27): located in, IDA (part of saliva) PMID:3778428; IDA (part of saliva) PMID:6541906; IDA (part of saliva) PMID:6686932; TAS PMID:9099004; 2 more
- Scgb2b26: located in, TAS PMID:9099004; IEA
- Scgb2b27 (secretoglobin, family 2B, member 27): located in, TAS PMID:9099004; IEA
- Scgb3a2: is active in, IBA | located in, IDA PMID:11682631; IEA; ISO
- Scube2: is active in, IDA PMID:33038332; IBA; ISO | located in, IDA PMID:25639508; IEA
- Sdc1: located in, EXP PMID:10684261; TAS; IEA; ISO
- Sdc4: located in, EXP PMID:10684261; IEA; ISO
- Selenop: is active in, IBA | located in, IDA PMID:12574155; IDA PMID:14664694; EXP PMID:18174160; IDA (part of plasma) PMID:24274065; 3 more
- Sema3a (sema domain, immunoglobulin domain (Ig), short basic domain, secreted, (semaphorin) 3A): is active in, IBA | located in, HDA (produced by fibroblast of cardiac tissue) PMID:24006456; TAS; IEA
- Sema3c (sema domain, immunoglobulin domain (Ig), short basic domain, secreted, (semaphorin) 3C): is active in, IBA | located in, IDA PMID:15239958; HDA (produced by fibroblast of cardiac tissue) PMID:24006456; IEA
- Sema3d: is active in, IBA | located in, HDA (produced by fibroblast of cardiac tissue) PMID:24006456; IEA
- Sema3e: is active in, IBA | located in, NAS PMID:22179111; HDA (produced by fibroblast of cardiac tissue) PMID:24006456; IEA
- Sema3f (sema domain, immunoglobulin domain (Ig), short basic domain, secreted, (semaphorin) 3F): located in, HDA (produced by fibroblast of cardiac tissue) PMID:24006456; IEA
- Sema4d: is active in, IBA | located in, IDA PMID:22019888; IEA; ISO
- Serpina12 (serine (or cysteine) peptidase inhibitor, clade A (alpha-1 antiproteinase, antitrypsin), member 12): is active in, IBA | located in, IDA (part of serum) PMID:22837305; IEA
- Serpina1a: is active in, IBA | located in, IDA PMID:11961105; IEA; ISO
- Serpina1b: is active in, IBA | located in, IDA PMID:11961105; IEA; ISO
- Serpina1c: is active in, IBA | located in, IDA PMID:11961105; IEA; ISO
- Serpina1d: is active in, IBA | located in, IDA PMID:11961105; IEA; ISO
- Serpina1f: is active in, IBA | located in, IEA; ISS
- Serpina3n: is active in, IBA | located in, IDA (part of bone marrow) PMID:15795238; HDA (produced by fibroblast of cardiac tissue) PMID:24006456; IEA; ISO
- Serpina6: is active in, IDA PMID:8039711; IBA | located in, IMP (part of serum) PMID:16980625; IEA
- Serpinb1a: is active in, IBA | located in, IDA PMID:26701651; IEA; ISO
- Serpine1: is active in, IBA | located in, HDA (produced by fibroblast of cardiac tissue) PMID:24006456; IEA; ISO
- Serpine2: is active in, IBA | located in, IDA PMID:2037625; HDA (produced by fibroblast of cardiac tissue) PMID:24006456; IEA; ISO
- Serpinf1: is active in, IBA | located in, IDA PMID:15020256; HDA (produced by fibroblast of cardiac tissue) PMID:24006456; IDA PMID:9614124; IEA; 1 more
- Serping1: is active in, IBA | located in, HDA (produced by fibroblast of cardiac tissue) PMID:24006456; EXP PMID:9652403; IDA PMID:9652403; IEA; 1 more
- Serpini1: is active in, IBA | located in, HDA (produced by fibroblast of cardiac tissue) PMID:24006456; IEA; ISS; ISO
- Sez6: located in, IDA PMID:18031681; IEA; ISM PMID:7488116
- Sfrp1 (secreted frizzled-related protein 1): is active in, IBA | located in, HDA (produced by fibroblast of cardiac tissue) PMID:24006456; IEA; ISO
- Sfrp2: is active in, IBA | located in, IDA PMID:10654605; IDA PMID:10980594; IDA PMID:9391078; TAS; 2 more
- Sftpa1 (surfactant associated protein A1): is active in, IBA | located in, EXP PMID:31601679; IEA; ISO
- Sftpc: is active in, IBA | located in, IDA PMID:9006067; IEA; ISO
- Shh: is active in, IBA; ISO | located in, IDA PMID:10027293; IDA PMID:25639508; IDA PMID:7891723; TAS; 2 more
- Slit1: is active in, IBA | located in, IDA PMID:12954717; IEA; ISO
- Slit2: located in, IDA PMID:12954717; HDA (produced by fibroblast of cardiac tissue) PMID:24006456; IEA; ISO
- Slit3: located in, IDA PMID:12954717; HDA (produced by fibroblast of cardiac tissue) PMID:24006456; IEA; ISO
- Slpi: is active in, IBA | located in, IDA PMID:18322212; EXP PMID:9126337; IEA; ISS; 1 more
- Smim20: located in, EXP PMID:30251651; IEA; ISO
- Smpd1: is active in, IDA (part of intestinal epithelial cell) PMID:35705808; IDA (part of hepatocyte) PMID:35705808; IBA; ISO | located in, IDA PMID:8702487; IEA; ISO
- Smpdl3a: is active in, IBA; ISO | located in, HDA (produced by fibroblast of cardiac tissue) PMID:24006456; IDA PMID:25288789; IDA PMID:26095358; EXP PMID:26792860; 2 more
- Sod1: located in, IDA PMID:15634772; HDA (produced by fibroblast of cardiac tissue) PMID:24006456; ISS; ISO; 1 more
- Sod3: is active in, IEA; ISO | located in, IDA PMID:12933702; IDA PMID:15016652; IDA PMID:15528465; HDA (produced by fibroblast of cardiac tissue) PMID:24006456; 2 more
- Sorl1: located in, IDA PMID:11082041; EXP PMID:26584636; IEA; ISO
- Sostdc1: is active in, IBA | located in, IDA PMID:14623234; IEA; ISO
- Spaca7: located in, EXP PMID:22495889; IEA
- Spag11a: located in, IDA PMID:22535201; IEA
- Sparc: located in, HDA (produced by fibroblast of cardiac tissue) PMID:24006456; IDA PMID:3427055; IEA; ISO
- Spink1: located in, IDA PMID:18715980; EXP PMID:1929395; IEA; ISO
- Spink6: is active in, IBA | located in, IDA (part of keratinocyte) PMID:24352040; IEA
- Spink7 (serine peptidase inhibitor, Kazal type 7 (putative)): is active in, IBA | located in, IDA PMID:33722746; IEA
- Spinkl: located in, EXP PMID:18715980; IDA PMID:18715980; IEA
- Spon2: located in, IDA PMID:14691481; HDA (produced by fibroblast of cardiac tissue) PMID:24006456
- Spp1: is active in, IBA | located in, NAS PMID:11264474; ISS; IEA; ISO
- Sprr2a1: is active in, IDA PMID:34735226 | located in, IEA
- Sprr2a3: is active in, IDA PMID:34735226 | located in, IEA
- Spx: is active in, IBA | located in, ISS; IEA; ISO; ISS (produced by pancreatic endocrine cell) PMID:17284679
- Srpx2: located in, HDA (produced by fibroblast of cardiac tissue) PMID:24006456; ISS; IEA; ISO
- Ssc5d (scavenger receptor cysteine rich family, 5 domains): located in, IDA (part of digestive tract) PMID:21217009; HDA (produced by fibroblast of cardiac tissue) PMID:24006456; TAS; IEA
- Sst: is active in, IBA | located in, IDA PMID:17928203; TAS; IEA; ISS; 1 more
- St14: located in, IDA PMID:11567025; ISO
- Stc1: is active in, IBA | located in, IDA PMID:11146507; IEA
- Sulf1: is active in, IBA | located in, EXP PMID:12368295; ISS; IEA; ISO; 1 more
- Sulf2: is active in, IBA | located in, EXP PMID:12368295; IEA; ISO; ISO PMID:12368295
- Sva: is active in, IBA | located in, IDA (part of seminal vesicle) PMID:11723121; TAS PMID:11723121; IEA
- Svbp: located in, EXP PMID:20736312; IEA
- Svep1: located in, IDA PMID:22654117; HDA (produced by fibroblast of cardiac tissue) PMID:24006456; IDA PMID:28179430; IEA; 1 more
- Svs3a (seminal vesicle secretory protein 3A): is active in, IBA | located in, IC PMID:11723121; IDA (part of seminal vesicle) PMID:11723121; IEA
- Tac1: is active in, IBA | located in, IDA PMID:9537322; ISS; IEA; ISO
- Tac2: is active in, IEA; ISO | located in, IEA; ISO
- Tacstd2: is active in, IBA | located in, IDA PMID:23070813
- Tafa1: is active in, IBA | located in, IDA PMID:29799787; IEA; ISO PMID:29453251
- Tafa3: is active in, IBA | located in, IDA PMID:22426341; EXP PMID:25595455; IDA PMID:25595455; IEA; 1 more
- Tafa4: is active in, IBA | located in, IDA PMID:25109685; ISS; IEA; ISO; 1 more
- Tafa5: is active in, IBA | located in, EXP PMID:29453251; IDA PMID:29453251; IEA; ISO; 1 more
- Tbc1d15: located in, IDA PMID:10714688
- Tcn2: is active in, IDA (part of blood) PMID:21655200; IDA (part of esophagus lumen) PMID:21655200; IBA | located in, HDA (produced by fibroblast of cardiac tissue) PMID:24006456; ISS; IEA; ISO
- Tctn1: located in, IDA PMID:16357211; IEA
- Tenm1: located in, IDA PMID:23026563; IEA
- Tex101: located in, IDA PMID:18503752; IDA PMID:18620756; EXP PMID:21724266; IEA
- Tff2: is active in, IBA | located in, IDA PMID:19064997; IDA (part of stomach mucosa) PMID:20138039; IEA
- Tfpi: is active in, IBA | located in, HDA (produced by fibroblast of cardiac tissue) PMID:24006456; IEA; ISO
- Tg: is active in, IBA | located in, IDA PMID:12782676; IDA PMID:19276074; IDA PMID:9707574; IDA PMID:19716808; 2 more
- Tgfa: is active in, IDA PMID:7678348; IDA PMID:7752576; IDA PMID:8299590; IBA; 1 more | located in, IEA; ISO
- Tgfb1: is active in, IBA | located in, IDA (part of endothelial cell) PMID:18753609; IDA (part of macrophage) PMID:18753609; IDA PMID:19734317; IEA; 2 more
- Tgfb2: is active in, IBA | located in, HDA (produced by fibroblast of cardiac tissue) PMID:24006456; IDA (part of vestibular epithelium) PMID:8164195; IEA; ISS; 1 more
- Tgfbi: located in, IDA PMID:12838408; HDA (produced by fibroblast of cardiac tissue) PMID:24006456; ISS; IEA; 1 more
- Tgm4: located in, EXP PMID:19027372; IEA
- Thbs1: is active in, ISS PMID:36721988 | located in, IDA PMID:12498716; HDA (produced by fibroblast of cardiac tissue) PMID:24006456; IEA; ISS; 1 more
- Thbs4: located in, IDA PMID:22682248; IEA; ISO
- Thsd4 (thrombospondin, type I, domain containing 4): located in, EXP PMID:19940141; IEA
- Timp1: located in, HDA (produced by fibroblast of cardiac tissue) PMID:24006456; ISS; IEA; ISO
- Timp2: located in, HDA (produced by fibroblast of cardiac tissue) PMID:24006456; IEA; ISO
- Timp3: located in, HDA (produced by fibroblast of cardiac tissue) PMID:24006456
- Tinagl1: is active in, IBA | located in, HDA (produced by fibroblast of cardiac tissue) PMID:24006456; IEA
- Tmem98: located in, IDA PMID:25946230; IEA; ISO
- Tmprss11e: located in, EXP PMID:15328353; IEA
- Tnc: located in, IDA PMID:8856503; TAS
- Tnf (tumor necrosis factor): is active in, IDA PMID:14985352; IDA (part of microglial cell) PMID:25049354; IDA (part of keratinocyte) PMID:27830702; IBA; 1 more | located in, IDA (part of plasma) PMID:10545106; IDA PMID:10549626; IDA (part of macrophage) PMID:10899905; IDA PMID:11168643; 19 more
- Tnfrsf11b (tumor necrosis factor receptor superfamily, member 11b (osteoprotegerin)): located in, NAS PMID:22664871; HDA (produced by fibroblast of cardiac tissue) PMID:24006456; IEA; ISO
- Tnfrsf9: located in, IDA (part of CD4-positive, alpha-beta T cell) PMID:18640726; IDA (part of CD8-positive, alpha-beta T cell) PMID:18640726
- Tnfsf10: is active in, IBA; IEA; ISO | located in, ISS; IEA; ISO
- Tnfsf12: is active in, IBA | located in, IDA PMID:12821115; IEA
- Tnfsf4: is active in, IBA | located in, ISS; ISO
- Tnxb: located in, IDA PMID:7512972; IDA PMID:8856503
- Tpsab1: is active in, IBA | located in, IDA (part of plasma) PMID:9064323
- Tpsb2: is active in, IBA | located in, TAS PMID:11533057; IEA
- Tpt1: located in, HDA (produced by fibroblast of cardiac tissue) PMID:24006456; ISO PMID:15319436
- Trh: is active in, IEA; ISO | located in, IEA
- Tsku: located in, IDA PMID:21856951; EXP PMID:30595550; IDA PMID:31391339; IDA PMID:31535079
- Tslp: is active in, IDA PMID:28811323; IBA; ISO | located in, IEA; ISO
- Tspear: located in, EXP PMID:22678063; IEA
- Ttr: is active in, IDA PMID:11036082; IBA | located in, IEA; ISO
- Tub (TUB bipartite transcription factor): located in, IDA PMID:19695251; IEA
- Tulp1: located in, IDA PMID:19695251; IEA
- Twsg1: is active in, IBA | located in, IDA PMID:15780974; IEA
- U90926: located in, IDA PMID:36705532; IEA
- Ucma: located in, TAS; IDA (part of chondrocyte) PMID:19819238; IEA
- Ucn2: is active in, IDA PMID:23493376; IBA | located in, IEA; ISO
- Ucn3: is active in, IDA PMID:17360501; IBA; IEA; ISO | located in, IEA
- Umod: is active in, IDA PMID:22237754; IBA | located in, EXP PMID:26673890; IEA; ISO
- Umodl1: is active in, IBA | located in, IDA PMID:16026467; IEA
- Vash1: located in, ISO; ISS; IEA
- Vegfa: is active in, IBA | located in, IDA (part of lung) PMID:12053176; IDA PMID:17475663; IDA PMID:18559975; IDA (part of endothelial cell) PMID:18753609; 11 more
- Vegfb: is active in, IBA | located in, IDA PMID:8702615; IEA; ISO
- Vegfc (vascular endothelial growth factor C): is active in, IBA | located in, HDA (produced by fibroblast of cardiac tissue) PMID:24006456; IDA PMID:24552833; IDA PMID:9247316; IEA; 1 more
- Vegfd: is active in, IBA | located in, IDA PMID:11574540; HDA (produced by fibroblast of cardiac tissue) PMID:24006456; IDA PMID:8876195; IEA
- Vgf: is active in, IBA | located in, TAS PMID:10433265; ISS; IEA; ISO
- Vip: is active in, ISO | located in, IEA
- Vldlr: located in, IDA PMID:15950758
- Vnn1: is active in, TAS (part of serum) PMID:32234503; ISO (part of epithelial cell; part of intestine) PMID:6619987
- Vnn3: located in, IDA PMID:11491533
- Vstm2a: located in, IDA PMID:28052263; IEA
- Vstm2l: located in, IDA PMID:21393573; ISS; ISO; IEA
- Vstm4 (V-set and transmembrane domain containing 4): located in, EXP PMID:22912796; IEA
- Vwa1: located in, IDA PMID:12062410
- Vwa2: located in, IDA PMID:14506275; IDA (part of embryo mesoderm) PMID:19651211; IDA (part of endometrium epithelium) PMID:19651211; IEA; 1 more
- Vwc2: is active in, IBA | located in, IDA PMID:17400546
- Vwc2l: is active in, IBA | located in, IDA PMID:19852960; IEA
- Vwf (Von Willebrand factor): located in, HDA (produced by fibroblast of cardiac tissue) PMID:24006456; IDA PMID:30573509; ISS; IEA; 1 more
- Wap: is active in, IBA | located in, IDA (part of mammary gland milk) PMID:16106354; IEA
- Wdr72: is active in, IMP PMID:35181734
- Wfdc21: is active in, IBA | located in, EXP PMID:18492766; IDA PMID:18492766; IEA
- Wfikkn1: is active in, IBA | located in, IDA PMID:24019467; IEA
- Wfikkn2: is active in, IBA | located in, IDA PMID:12595574; IDA PMID:24019467; IEA; ISO
- Wnt1: is active in, IBA | located in, IDA PMID:11336703; IEA; ISS; ISO
- Wnt11: is active in, IBA | located in, IDA PMID:18155657; TAS; IEA
- Wnt3a: is active in, IBA | located in, IDA PMID:12897152; IDA PMID:15454084; EXP PMID:17141155; IDA PMID:26902720; 3 more
- Wnt4: is active in, IBA | located in, IDA PMID:23027131; TAS; IEA; ISS; 1 more
- Wnt5a: is active in, IBA | located in, EXP PMID:17117926; TAS; IEA; ISO
- Wnt7b: is active in, IBA | located in, EXP PMID:15923619; IEA; ISO
- Xcl1: is active in, IBA | located in, IDA PMID:9973465; IEA

Genes annotated directly: located in, TAS (25):
- Cap1 (cyclase associated actin cytoskeleton regulatory protein 1)
- Cfl1 (cofilin 1, non-muscle)
- Col7a1 (collagen, type VII, alpha 1)
- Fth1 (ferritin heavy polypeptide 1)
- Ftl1 (ferritin light polypeptide 1)
- Fzd8 (frizzled class receptor 8)
- Hsp90b1 (heat shock protein 90, beta (Grp94), member 1)
- Hspa5 (heat shock protein family A (Hsp70) member 5)
- Hyou1 (hypoxia up-regulated 1)
- Ighv1-72 (immunoglobulin heavy variable 1-72)
- Ighv3-6 (immunoglobulin heavy variable 3-6)
- Igkc (immunoglobulin kappa constant)
- Iglc2 (immunoglobulin lambda constant 2)
- Iglc3 (immunoglobulin lambda constant 3)
- Il27ra (interleukin 27 receptor, alpha)
- Lama2 (laminin, alpha 2)
- Lama3 (laminin, alpha 3)
- Lamb2 (laminin, beta 2)
- Lamb3 (laminin, beta 3)
- Lamc1 (laminin, gamma 1)
- Lamc3 (laminin gamma 3)
- Mmp20 (matrix metallopeptidase 20 (enamelysin))
- Nid1 (nidogen 1)
- Notch1 (notch 1)
- Pfn1 (profilin 1)

Genes annotated directly: is active in, IBA | located in, IEA; ISS; ISO (31):
- Wnt8a (WNT family member 8A)
- Adm (adrenomedullin)
- Calcb (calcitonin-related polypeptide, beta)
- Wnt10a (WNT family member 10A)
- C1rb (complement component 1, r subcomponent B)
- Ccl24 (C-C motif chemokine ligand 24)
- Inha (inhibin alpha)
- Gal (galanin and GMAP prepropeptide)
- Wnt10b (WNT family member 10B)
- Tgfb3 (transforming growth factor, beta 3)
- Wnt2 (WNT family member 2)
- Wnt2b (wingless-type MMTV integration siteWNT)
- Sct (secretin)
- Wnt3 (WNT family member 3)
- Fshb (follicle stimulating hormone beta)
- C1s1 (complement component 1, s subcomponent 1)
- Gdf3 (growth differentiation factor 3)
- Bpi (bactericidal permeablility increasing protein)
- Pi15 (peptidase inhibitor 15)
- Thpo (thrombopoietin)
- C1ra (complement component 1, r subcomponent A)
- Masp2 (MBL associated serine protease 2)
- Il1f10 (interleukin 1 family, member 10)
- Serpina5 (serine (or cysteine) peptidase inhibitor, clade A, member 5)
- Scgb3a1 (secretoglobin, family 3A, member 1)
- Ccn6 (cellular communication network factor 6)
- Il36rn (interleukin 36 receptor antagonist)
- F9 (coagulation factor IX)
- Ccl11 (C-C motif chemokine ligand 11)
- C1s2 (complement component 1, s subcomponent 2)
- Cort (cortistatin)

Genes annotated directly: located in, IEA (456):
1600012H06Rik, 1810019D21Rik, 1810065E05Rik, 2300009A05Rik, 4930438A08Rik, 4930503L19Rik, 4931414P19Rik, 5430402E10Rik, 5530400C23Rik, Abcb6, Abhd15, Acp7, Adam23, Adamdec1, Adamts1, Adamts10, Adamts6, Adcy10, Adgre5, Adpgk, Ak7, Albfm1, Amtn, Angptl6, Apol6,
Apold1, Aqp4, Arsj, Art5, AU021092, Bag6, BC028528, Bpifa3, Bpifb2, Bpifb3, Bpifb5, Bpifb6, Brinp2, Brinp3, Btbd17, Ca11, Ca15, Ccdc126, Ccdc39, Ccdc40, Ccdc57, Ccdc88c, Cd9, Ceacam10, Cemip

GO term: extracellular region
The space external to the outermost structure of a cell. For cells without external protective or external encapsulating structures this refers to space outside of the plasma membrane. This term covers the host cell environment outside an intracellular parasite.
Identifier: GO:0005576
Synonyms: extracellular
Parent terms: is a cellular anatomical structure
Child terms with annotated genes: external encapsulating structure (570); hyaluranon cable (2); synaptic cleft (33); extracellular organelle (138); mucus layer (12); blood microparticle (10); perivitelline space (1); perisynaptic space (4); extracellular protein-containing complex (174)
